Dopamine receptor (DR)
Therapeutic Target Database, clinical trial target

Synonyms: Human dopamine receptor

Drugs by highest clinical status
Phase 4: Neupro
Phase 3: EVK-001 (antagonist); ABBV-951
Phase 2: ONC201 (antagonist)
Patented: L-piperazino-3-phenyl-indane derivative 1 (antagonist)
